# Rhoptry

Organism: Homo sapiens
Source: Harmonizome dataset COMPARTMENTS Text-mining Protein Localization Evidence Scores 2025
Set type: cellular component
Association: protein-cellular component associations from automated text-mining of biomedical literature
Measurement: association by text-mining

A large, club-shaped secretory organelle that forms part of the apical complex of an apicomplexan parasite, and consists of a bulbous body and a narrow electron-dense neck that extends through the conoid at the apical tip of the parasite. The rhoptry necks serve as ducts through which the contents of the rhoptries are secreted after attachment to the host has been completed and at the commencement of invasion. Rhoptry proteins function in the biogenesis and host organellar association of the parasitophorous vacuole. (Gene Ontology, GO_0020008)

Genes (890):
MST1R, ATAD1, RAP2A, CD99, DHFR, UPRT, SUB1, MYO1B, IFNG, ERV3-1, ERVFRD-1, STAT6, ERVW-1, MORN1, BSG, CSE1L, APOA5, RHCE, MYH14, PFN4, PFN3, ATF6B, SORT1, DNAAF2, STAT3,
PFN1, RAP1A, DHFR2, SHLD1, MICOS13, MYO1E, RHD, BAG1, CD8A, CD4, IL10, PLP1, FBF1, CD9, ACKR1, MXRA8, IL4, GBP1, MAPK15, CD2, TAMALIN, ZNF395, GYPC, RAB5C, STAT1,
IRGM, GBP2, CHCHD5, RAB5A, L1CAM, HSPA4, MYC, PCSK6, TMEM115, NKTR, GYPB, CD44, CETN2, KDELR1, XRCC5, CETN1, CTRB2, ROM1, CTRB1, PLPP6, SECISBP2, IL2, PXDNL, LOC102724560, PXDN,
AKAP4, TNF, HSPB6, MYOF, ZDHHC7, RAB11A, CST2, MYD88, PRAP1, RAB5B, CTSL, ADCY9, TBL1X, RAP1B, XPO1, IL6, TLR2, MAF1, CYBC1, CALM3, TAAR6, CENPV, CALML3, PLEK, PLEK2,
TINAGL1, IL1B, POFUT2, GAPDH, HSP90AA1, CALML6, CALML4, CALML5, EBNA1BP2, ADCY10, CAMLG, SCARB1, VPS11, EGF, NFATC3, MAGEH1, GORASP2, RHAG, SLCO6A1, EPB41, OPN1LW, TUB, TLR4, RAB6A, IDO1,
COL18A1, TXN2, SOCS1, HSP90AB1, PRKCA, CORO7-PAM16, DNAH8, PRKACG, PRKACB, CD36, HSPD1, TFAP2A, SCARB2, IDE, CD59, IL18, LMLN, CD40, GOLGA4, NLRP1, PRKG1, STX6, MYOC, LMO7, VPS8,
SCAI, DNAJB1, NTPCR, TLR9, TFRC, CLTC, H2BC21, RAB1B, CLTCL1, ITGAX, FMN1, IDO2, PARL, NFKB1, ENO1, LMF1, GABARAPL2, KDELR2, GOLPH3, IL17F, UNC93B1, TP53, CISH, EEF1A1, SPAG1,
COQ2, MORC1, GABARAPL1, IRF1, MYO1D, IRGC, ATL1, GEMIN6, EGR2, STAT5A, MAPK14, CSF2, USP7, ENO2, EEF1A2, VRK3, VPS45, CTSC, GBP5, CCL2, TLN1, CD86, DERL1, CD40LG, LIPI,
TYMS, SH3KBP1, SARS1, RAB1A, WDR7, TOMM40, TRAF6, ZDHHC2, CCR5, SARS2, NDST2, PSMD2, MYL1, STOM, NEK4, TBCE, IL1A, CCL13, VPS35, IL13, ICAM1, SALL1, SKA3, LRR1, MAPK1,
SLC35G5, NCF4, ATG3, HABP2, CTSB, PIGB, SHMT2, ITGAM, PRAG1, STAT5B, SEC61A1, KAT2A, ICAM4, CHIA, CD80, DNAJC5, GBP7, S100A9, RBSN, NEK1, HPRT1, DHX15, CASP1, LAP3, IL5,
RHOBTB2, ARF1, SOCS3, SRC, ATG5, DHPS, CD81, CHIT1, LCN8, SEMA7A, TMEM102, SERP1, CEMP1, CAMK2G, CCL22, TGFB1, CC2D1A, HACD1, PPP3R1, H3-5, PEAK1, AKT1, CCNL2, VPS18, H3C7,
HSPA2, H3-7, H3C13, JAK1, IFNGR1, H3-4, TLR3, CAMK4, RELA, GSTM1, BAG5, UBP1, H3-3B, CD55, IFNA1, CXCL1, REL, CNOT1, TXK, VWF, MINK1, VPS29, NANOS2, CTSS, CXCL10,
TGFBRAP1, KAT2B, POTEF, EPS15, DEFB108B, OXSM, EIF2AK2, PROCR, PIKFYVE, NME2, TYK2, TBATA, RAPGEF4, IRF8, IFNB1, PDCD5, BATF3, VPS4A, VPS39, GPR132, GYPE, HEPH, ETNK2, PPT1, MCMBP,
VPS26A, COA7, DHODH, MYCBPAP, EIF2S1, CXCL8, LAGE3, UBL4A, RAPGEF3, RTL5, CCL5, SLC9A3, NMI, SASS6, IL15, TPPP, H4C7, RCC1, NEXN, DHX16, SOCS2, RAB4A, RAB2A, PPEF1, RAMAC,
OTOF, RRS1, PTPRC, PIK3C3, FDXR, H4C15, FDPS, HM13, EGFR, CLASP1, H2AC20, FYB1, ANK1, H6PD, H2AC19, LGALSL, E2F4, LAMP1, NFATC4, B3GLCT, VPS53, STX5, PPA1, PROP1, DNAJA1,
JUN, HDAC3, SNX22, TXNDC9, GGA1, TLR7, PKM, DNM1L, EMP1, CD3E, HSPA5, CXCL9, TSPYL2, CA8, PIGC, ZDHHC8, PHGDH, STK40, ALDH7A1, CD2AP, SCFD1, ZDHHC9, ICMT, HLA-DRB1, ACSS1,
ZDHHC1, ACSS2, PIK3CG, SENP3, PYDC1, CLSTN1, PIK3CB, PIK3CA, PIGQ, STX12, BCL2, PLK1, GLB1, CHKB, PIGV, CRMP1, GDI1, IFNGR2, PAN3, SP3, SPINK1, FLACC1, EMG1, SEC11C, TOX4,
RTN4IP1, NLRP13, MRC1, CLINT1, ELOA, CD200, ATG7, CCL17, PLAAT4, BCL11B, ADSL, PDE7A, HIGD1C, LCMT2, HLA-A, S100A11, GGPS1, SPAG6, IL22, EPS15L1, CCL24, FOXP3, EOGT, TUBB, MOSPD2,
SMARCA4, SNRPA, CHMP2A, SRPK1, ZMAT2, FMN2, CTDP1, ETNK1, PPIL2, C3, SEC62, NFKBIA, GBP6, PIGK, EPHA2, STOML1, CST5, H2AZ1, PPP6C, ATG12, TNFSF4, PMPCA, PIGW, CDC42, HSPA1B,
STX16, ZDHHC5, TSG101, VPS16, SMARCA2, CYTH1, PPIB, STAT2, TLR5, PGK2, UBA1, IL33, TBX21, RIPK3, PALM3, RELB, ZDHHC3, NUCB1, EEF2, TPR, UNC45B, CCR7, ZNF410, PPP3CA, ERAP1,
CD274, RTL8C, NLRP8, SLC19A1, USP17L24, DPM1, PHEX, CTNNB1, GLRX, MAPK12, AP1S1, CHCHD3, POM121, COPB2, RIPK2, MBL2, SLC9A1, CASP3, CYCS, CCL7, ULK1, CCL4, CHKA, YME1L1, TANK,
EIF5AL1, IKBKG, IL1R1, REXO4, NEK2, CCR2, TRIB2, ARG2, MTOR, CCZ1B, ANXA5, ENTPD3, FADS2, RIGI, ARFGAP1, RABIF, PDP2, NLRC5, AGFG1, TXNL1, IWS1, SENP7, ZSCAN32, EGR1, IRF7,
PPY, INS, ENTPD8, SLC5A7, IFNAR1, CSF1, MUC4, THBS1, SRI, ITPR3, SELL, HLA-B, FKBP2, PREPL, YKT6, CS, HDAC9, CASP8, CGAS, LOC112694756, PLCB1, SLC9C1, PI3, TUBA4A, CSTB,
PROC, CAMKK2, PRSS16, FAM20A, FOS, LOC102724197, ATG16L1, EPN3, RAB18, ITPR1, THBS3, CALCOCO2, MAPK13, LGALS4, TGM6, OCIAD1, SERPINF2, PLG, SEC22B, PSMD5, PGAM2, CALR, ZNF398, HINT1, CD19,
BFSP2, RACK1, BECN1, EPN2, MYO5C, TMC6, WIPI1, ITGAE, VWA1, AK1, CCNF, LIAS, AIM2, MYO5A, MIOS, DDX6, E2F3, GSDMD, DNPEP, APEH, MAPK11, ATP4A, ATP12A, HIF1A, RNF213,
CES1, MPPE1, COQ5, MAVS, NEBL, FHIP1B, CLEC7A, CAPN1, NIPAL3, CSNK1A1, KDELR3, BET1, ISG15, STKLD1, CEPT1, SERPINB3, AMPH, ATG14, SYT5, MOSPD1, NAGPA, NIPAL2, SEC24B, GABRA4, MYO5B,
HSD17B8, NENF, PNPLA1, DERA, AP1S3, CD74, NLRC4, ECM2, PRDX2, AUH, SYCP2, MAP1LC3B, SEC13, TPI1, PTPN11, SRP72, ARL6IP4, STRADA, PHF12, CRPPA, RASSF6, GAPVD1, SUCO, CCL3, PPP1R7,
NOD2, NIPAL1, JAK2, MLKL, CHD1, NFS1, LRRC57, TPST2, ADD2, DPYSL3, IL20RA, SLC9A4, PTS, CEP250, REXO2, RPS20, CCL19, MCF2, USO1, HELQ, TUBB4B, NLRP6, RNF7, BACE1, DIPK1B,
FRRS1L, LOC102724594, ACVR1B, DYRK1A, GBP4, TEX101, UHRF1, CANX, VCAM1, UPP2, SGMS2, SEC63, HOMER1, RB1CC1, HCLS1, IRF6, PDCD1LG2, GABBR2, CCDC25, DMTN, PGAP1, SNAP91, ITGAL, HMBS, MAP2K1,
EXOC8, HIP1R, PEG3, XCL1, CYTH3, C1QBP, MYB, ADD1, PGA4, ANK3, ZDHHC4, PDCD6, CTTN, LOC124905743, FER1L5, P4HB, IFIH1, OCA2, MAPK3, ELOC, TOP3A, ENTPD1, WDFY2, TASP1, CA1,
CLPB, BCL3, COCH, ST8SIA2, HOMER2, EIF3A, NPL, CD276, BIN1, IRF3, STIP1, CDK1, CILK1, FCGR3B, RPL36, PGA3, GADD45A, HIBCH, HOOK3, SLC7A8, AGBL3, SIRT2, NCOR1, TRIM33, AKTIP,
ZDHHC11, RABGEF1, ZDHHC23, ALG11, PGK1, AGBL2, LINC02762, TLK2, CSH2, ELOB, SELE, GNPDA1, ISY1-RAB43, VAPA, LOC107987479, LOX, MRAS, ELAC2, CCL20, IRF4, NEDD8, MUC17, CD69, KLRG1, IL9,
CXCL2, TFAP2C, RABEP1, NIPAL4, TOR1AIP1, PDS5B, ASAP1, MX2, AIG1, ABCD2, TMEM222, AOC3, PIGT, UNK, GABARAP, ALPK1, REM1, ADD3, DEFB4B, SLC35B1, AHCYL2, BACE2, CD47, ZNF160, MRC2,
KRT37, AMIGO1, EMP3, CD83, GFM1, DNM2, CASP9, ITSN1, TERF2IP, PLA2G2A, SORCS3, SUMO4, MRPS5, ELF2, KNCN, NECTIN1, FASLG, PML, SMARCA1, NDST1, ADCK2, ANKFY1, ZNF232, TOR1B, NDC80,
DYRK4, AFDN, AHCY, HSPA8, MCM5, LINS1, MAPRE1, FN1, CSNK2A2, RCC1L, SEL1L2, ASL, GAK, ITFG1, IFI44, HACD4, OGA, CDK2, RRBP1, GDI2, IL7, FES, PRG2, PEG10, IL27RA,
PLIN4, ZNF273, IMPDH2, DEFB4A, PPT2, NPC1, CST4, CLDN1, SKP1, C4A, METAP1, LCK, SRP19, PTGES3, CCND1

Link: http://amigo.geneontology.org/amigo/term/GO:0020008
